Organism: Nakaseomyces glabratus CBS 138
Source: Gene Ontology annotations
Aspect: molecular function
Evidence codes: IMP mutant phenotype

Genes annotated directly (1):
- HEM2: enables, IMP PMID:9654753

GO term: porphobilinogen synthase activity
Catalysis of the reaction: 2 5-aminolevulinate = 2 H2O + H+ + porphobilinogen.
Identifier: GO:0004655
Synonyms: aminolevulinate dehydratase activity; delta-aminolevulinic acid dehydratase activity
Parent terms: is a hydro-lyase activity
